# glucocorticoid

Organism: Homo sapiens
Source: Harmonizome dataset GeneRIF Biological Term Annotations
Set type: biological term
Association: gene-biological term associations from literature-supported statements describing functions of genes
Measurement: association by literature curation

Glucocorticoids are a class of steroid hormones that regulate a variety of physiological processes, in particular control of the concentration of glucose in blood. (Chemical Entities of Biological Interest Ontology, CHEBI_24261)

Genes (232):
CYP4X1, NR5A1, SUMO1, NUP214, ABCA1, MCL1, DAP3, ACACB, ACACA, TLR2, VWF, PRKACA, RLN1, BCL2, AKT1, CYP4Z1, RARB, PRKACB, KITLG, SFTPA1, TP73, VDR, OCLN, LTB4R, STK11,
IL17A, TBP, PTX3, LCP1, SOAT1, DNAJC7, ERRFI1, SERPINE1, EGFR, NR0B1, FGFR4, PPARG, HDAC6, CDH1, TP53, MIR379, BAG1, NFKB1, RORC, S100A8, HDAC2, CSF1R, POMC, CYP3A4, HES1,
KLF15, PGR, RELA, DUSP1, TOP2A, SCARB1, PRKACG, SET, CYP2C8, CAV1, SLC9A3, TXNRD2, SFN, NPY, TBL1XR1, DAXX, TNFSF13, XIAP, SULT1A3, IL1R2, HSD3B2, CRH, WNK4, IRF1, FOXO1,
SGK1, BMAL1, AKAP13, MED1, CFL1, HEXIM1, ZNF764, CYP11B1, PTGES3, MED14, NR1I3, ATP1A1, CTNNB1, IL12A, MIR137, CDK9, PELP1, SULT1E1, HSD17B3, TGFB1, UGT1A1, DCAF6, NCOA2, TMPRSS6, NR3C1P1,
TNFRSF11B, CLOCK, FGFR1, IL5, SLC6A2, APP, STAT5A, MUC4, FAS, MIR182, PML, RWDD3, TXNIP, CD38, RASD1, SLC2A5, NR4A2, NCOA1, LPIN1, AGT, STUB1, THRA, SCNN1A, MFGE8, KCNK2,
NR5A2, SRD5A2, PER1, CFTR, EGR1, CEBPB, SGK2, MRAP, MIF, PRKAR2B, NR3C1, FKBP5, NCOR1, VEGFA, NAB1, ABCG1, MAPK1, MUC5AC, TNFSF13B, HSD11B1, SLC22A1, FASLG, PPP5C, HDAC3, S100A9,
SHH, CNR2, TSC22D3, PTGS2, CX3CL1, IGFBP1, CDKN1C, THBS1, IL12B, SLC38A3, JUN, NOS3, FKBP4, SRSF9, NR3C2, LEPR, ST13, BBC3, HNF4A, HPGD, APBA2, CYP2C19, CPB2, SRD5A1, RAPGEF3,
KLK10, ESR1, TNFAIP3, AHR, DMD, STOM, GATA3, CRP, NEDD4L, HNF1A, GSK3B, TRIM63, TNF, BRCA1, CYP11B2, CETP, IL6, TRERF1, PIK3CA, SELENOP, SGK3, CASP2, MC2R, SGTA, HMGA1,
IL10, NOTCH1, CCND1, PRKAA1, HDAC1, MAPK14, CALR, TXNRD1, NES, NR4A1, PMAIP1, VIM, CDKN2A, SAA2, MMP9, AR, ESR2, NR0B2, ADIPOR2, BTG1, PIK3CG, ABCB1, NKX2-1, PPARA, H3-4,
HSD11B2, SERPINA6, IL13, FOXO3, AIP, POU2F1, ERG
